Organism: Homo sapiens
Source: DisGeNET, all sources
Class: Disease or Syndrome

Score 0.3 or more (3):
MTHFR, ADA, APP

Score 0.1 to 0.3 (3):
- DKK1 (dickkopf Wnt signaling pathway inhibitor 1)
- GNPTAB (N-acetylglucosamine-1-phosphate transferase subunits alpha and beta)
- NAXE (NAD(P)HX epimerase)

Score below 0.1, mostly text-mined (78):
- THBS1 (thrombospondin 1)
- ATF7IP (activating transcription factor 7 interacting protein)
- TNF (tumor necrosis factor)
- CSF2 (colony stimulating factor 2)
- LAMC2 (laminin subunit gamma 2)
- APOE (apolipoprotein E)
- SERPINH1 (serpin family H member 1)
- GC (GC vitamin D binding protein)
- HLA-C (major histocompatibility complex, class I, C)
- HLA-DRB1 (major histocompatibility complex, class II, DR beta 1)
- IL2 (interleukin 2)
- IL6 (interleukin 6)
- IL15 (interleukin 15)
- MBP (myelin basic protein)
- PTPN13 (protein tyrosine phosphatase non-receptor type 13)
- VDR (vitamin D receptor)
- AMN (amnion associated transmembrane protein)
- ADM (adrenomedullin)
- AHSG (alpha 2-HS glycoprotein)
- ABCD1 (ATP binding cassette subfamily D member 1)
- SLC25A4 (solute carrier family 25 member 4)
- SLC25A6 (solute carrier family 25 member 6)
- BCR (BCR activator of RhoGEF and GTPase)
- BDNF (brain derived neurotrophic factor)
- BMP4 (bone morphogenetic protein 4)
- BTD (biotinidase)
- CD6 (CD6 molecule)
- CD9 (CD9 molecule)
- CD38 (CD38 molecule)
- CDKN2A (cyclin dependent kinase inhibitor 2A)
- CDKN2D (cyclin dependent kinase inhibitor 2D)
- F2R (coagulation factor II thrombin receptor)
- F9 (coagulation factor IX)
- GHRH (growth hormone releasing hormone)
- HIF1A (hypoxia inducible factor 1 subunit alpha)
- HLA-G (major histocompatibility complex, class I, G)
- HPRT1 (hypoxanthine phosphoribosyltransferase 1)
- HRES1 (HTLV-1 related endogenous sequence (pseudogene))
- IFNB1 (interferon beta 1)
- IFNG (interferon gamma)
- IL2RB (interleukin 2 receptor subunit beta)
- CXCL8 (C-X-C motif chemokine ligand 8)
- IL10 (interleukin 10)
- IL17A (interleukin 17A)
- KIR2DS1 (killer cell immunoglobulin like receptor, two Ig domains and short cytoplasmic tail 1)
- KIR3DL2 (killer cell immunoglobulin like receptor, three Ig domains and long cytoplasmic tail 2)
- LEP (leptin)
- LTA (lymphotoxin alpha)
- MMP9 (matrix metallopeptidase 9)
- MTR (5-methyltetrahydrofolate-homocysteine methyltransferase)
- NGF (nerve growth factor)
- TNFRSF11B (TNF receptor superfamily member 11b)
- PTGS2 (prostaglandin-endoperoxide synthase 2)
- RAB4A (RAB4A, member RAS oncogene family)
- REG1A (regenerating family member 1 alpha)
- RNPEP (arginyl aminopeptidase)
- SPP1 (secreted phosphoprotein 1)
- TAC1 (tachykinin precursor 1)
- TACR1 (tachykinin receptor 1)
- CNTN2 (contactin 2)
- TP53 (tumor protein p53)
- TTR (transthyretin)
- IL18RAP (interleukin 18 receptor accessory protein)
- NR1I2 (nuclear receptor subfamily 1 group I member 2)
- TMED2 (transmembrane p24 trafficking protein 2)
- TPPP (tubulin polymerization promoting protein)
- CHP1 (calcineurin like EF-hand protein 1)
- SMUG1 (single-strand-selective monofunctional uracil-DNA glycosylase 1)
- FOXP3 (forkhead box P3)
- IL23A (interleukin 23 subunit alpha)
- CHDH (choline dehydrogenase)
- DPYSL5 (dihydropyrimidinase like 5)
- SLC52A2 (solute carrier family 52 member 2)
- TMTC1 (transmembrane O-mannosyltransferase targeting cadherins 1)
- NRSN1 (neurensin 1)
- PWAR1 (Prader Willi/Angelman region RNA 1)
- H3P13 (H3 histone pseudogene 13)
- H3P19 (H3 histone pseudogene 19)

Disease: Spinal Cord Diseases
UMLS: C0037928
